Organism: Caenorhabditis elegans
Source: WormEnrichr library Coexpression Predicted GO Molecular Function 2018
Set type: genes predicted for the term from their co-expression with genes already linked to it

Genes (181):
aat-5, abts-3, acc-4, ace-3, acr-12, acr-2, aex-3, aex-6, ags-3, amt-3, arrd-17, avr-14, C09D4.1, cal-4, cal-5, capa-1, cca-1, ccb-1, cdk-14, cdkl-1, cest-19, cha-1, che-7, cho-1, cka-2,
ckk-1, ckr-2, clip-1, cmk-1, cnb-1, cpna-5, dat-1, dlk-1, dop-2, dop-3, dop-5, dsh-1, eat-16, egl-30, exp-2, F10E7.9, F21D12.3, F43C9.2, flp-1, flp-11, flp-18, flp-21, flp-9, fos-1, gar-1,
gar-2, gar-3, gbb-2, glc-3, glc-4, glr-1, glr-5, gnrr-4, gpa-3, gsa-1, H10E21.5, inx-1, inx-6, ipp-5, jkk-1, jnk-1, kcnl-1, kcnl-3, kcnl-4, kin-29, kin-36, klp-13, klu-1, kvs-1, kvs-2,
lev-1, lgc-12, lgc-36, lgc-38, lgc-39, lgc-4, lgc-46, lgc-55, lgc-58, lron-14, M03C11.1, marc-5, mca-2, mdl-1, mec-1, mec-10, mec-17, mec-2, mec-3, mec-7, mef-2, mgl-1, mps-1, nac-3, ncx-4,
nhx-5, nmr-1, nnt-1, npr-16, npr-18, npr-22, npr-3, pac-1, pde-1, pde-4, pdfr-1, pef-1, pitp-1, pkc-2, plc-1, pros-1, ptb-1, ptp-4A2, rab-3, rab-37, rcan-1, rfip-1, rgs-1, sad-1, saeg-1,
sbt-1, scd-2, sem-4, ser-2, ser-7, shk-1, shl-1, slo-2, snt-1, snt-4, snt-7, soc-2, sra-12, sulp-1, syd-1, T08G11.3, T10B5.4, tag-180, tbc-16, tbc-18, tmc-1, tnc-2, tnt-4, tom-1, tpa-1,
trk-1, trp-1, twk-13, twk-17, twk-18, twk-3, twk-43, twk-48, twnk-1, tyra-3, ugt-56, unc-10, unc-103, unc-104, unc-115, unc-13, unc-14, unc-18, unc-25, unc-36, unc-43, unc-47, unc-58, unc-77, unc-8,
unc-80, unc-86, unc-9, unc-96, Y42A5A.1, Y67D8C.9

Gene list: cytokine receptor binding (GO:0005126)
